Set: visual field defect
Species: Homo sapiens
Database: Harmonizome dataset HPO Gene-Disease Associations
Link: http://compbio.charite.de/hpoweb/showterm?id=HP:0001123
Set type: phenotype
Association: gene-phenotype associations by mapping disease genes to disease phenotypes
Measurement: association by data aggregation

Genes (84):
- ABCA4 (ATP binding cassette subfamily A member 4)
- ADGRV1 (adhesion G protein-coupled receptor V1)
- BEST1 (bestrophin 1)
- BTD (biotinidase)
- C1QTNF5 (C1q and TNF related 5)
- CACNA1F (calcium voltage-gated channel subunit alpha1 F)
- CDH23 (cadherin related 23)
- CERKL (CERK like autophagy regulator)
- CHM (CHM Rab escort protein)
- CIB2 (calcium and integrin binding family member 2)
- CLCN2 (chloride voltage-gated channel 2)
- CLRN1 (clarin 1)
- CNGB1 (cyclic nucleotide gated channel subunit beta 1)
- COL4A1 (collagen type IV alpha 1 chain)
- CRX (cone-rod homeobox)
- CYP4V2 (cytochrome P450 family 4 subfamily V member 2)
- EYS (EGF-like photoreceptor maintenance factor)
- FAM161A (FAM161 centrosomal protein A)
- FGFR3 (fibroblast growth factor receptor 3)
- FLVCR1 (FLVCR choline and heme transporter 1)
- FXN (frataxin)
- GUCY2D (guanylate cyclase 2D, retinal)
- HARS1 (histidyl-tRNA synthetase 1)
- IDH3B (isocitrate dehydrogenase (NAD(+)) 3 non-catalytic subunit beta)
- IMPDH1 (inosine monophosphate dehydrogenase 1)
- IMPG1 (interphotoreceptor matrix proteoglycan 1)
- JAK2 (Janus kinase 2)
- KCNV2 (potassium voltage-gated channel modifier subfamily V member 2)
- MFN2 (mitofusin 2)
- MLH1 (mutL homolog 1)
- MPL (MPL proto-oncogene, thrombopoietin receptor)
- MSH2 (mutS homolog 2)
- MSH6 (mutS homolog 6)
- MT-CO1 (mitochondrially encoded cytochrome c oxidase I)
- MT-CO2 (mitochondrially encoded cytochrome c oxidase II)
- MT-CO3 (mitochondrially encoded cytochrome c oxidase III)
- MT-CYB (mitochondrially encoded cytochrome b)
- MT-ND1 (mitochondrially encoded NADH dehydrogenase 1)
- MT-ND2 (mitochondrially encoded NADH dehydrogenase 2)
- MT-ND4 (mitochondrially encoded NADH dehydrogenase 4)
- MT-ND5 (mitochondrially encoded NADH dehydrogenase 5)
- MT-ND6 (mitochondrially encoded NADH dehydrogenase 6)
- MT-TF (mitochondrially encoded tRNA phenylalanine)
- MT-TH (mitochondrially encoded tRNA histidine)
- MT-TL1 (mitochondrially encoded tRNA leucine 1 (UUA/G))
- MT-TQ (mitochondrially encoded tRNA glutamine)
- MT-TS1 (mitochondrially encoded tRNA serine 1 (UCN))
- MT-TS2 (mitochondrially encoded tRNA serine 2 (AGU/C))
- MT-TW (mitochondrially encoded tRNA tryptophan)
- MTRFR (mitochondrial translation release factor in rescue)
- MYO7A (myosin VIIA)
- NR2F1 (nuclear receptor subfamily 2 group F member 1)
- OPA1 (OPA1 mitochondrial dynamin like GTPase)
- PCDH15 (protocadherin related 15)
- PDE6A (phosphodiesterase 6A)
- PDZD7 (PDZ domain containing 7)
- PMS2 (PMS1 homolog 2, mismatch repair system component)
- PROM1 (prominin 1)
- PRPF3 (pre-mRNA processing factor 3)
- PRPF8 (pre-mRNA processing factor 8)
- PRPH2 (peripherin 2)
- RAB28 (RAB28, member RAS oncogene family)
- RBP3 (retinol binding protein 3)
- RGR (retinal G protein coupled receptor)
- RHO (rhodopsin)
- RLBP1 (retinaldehyde binding protein 1)
- ROM1 (retinal outer segment membrane protein 1)
- RP1 (RP1 axonemal microtubule associated)
- RP2 (RP2 activator of ARL3 GTPase)
- RP9 (RP9 pre-mRNA splicing factor)
- SH3BP2 (SH3 domain binding protein 2)
- SLC7A14 (solute carrier family 7 member 14)
- SOST (sclerostin)
- SPATA7 (spermatogenesis associated 7)
- TCF12 (transcription factor 12)
- THPO (thrombopoietin)
- TIMM8A (translocase of inner mitochondrial membrane 8A)
- TMEM126A (transmembrane protein 126A)
- TOPORS (TOP1 binding arginine/serine rich protein, E3 ubiquitin ligase)
- USH1C (USH1 protein network component harmonin)
- USH1G (USH1 protein network component sans)
- USH2A (usherin)
- VCAN (versican)
- WHRN (whirlin)
